Organism: Homo sapiens
Source: ChEA3 tissue library, muscle
Content: genes co-expressed with the factor in samples of this tissue

Co-expressed genes (300):
CYP4F3, HAL, KRT26, CD300E, RUBCNL, MUC21, TREML4, ITPRID1, SLA, SLC11A1, SORL1, FOSB, RBM47, RAD17P2, ACSM6, IL1R2, RFX2, RP11-120K18.3, RP11-631M6.3, PTPRE, LETM2, RP1-229K20.5, NFATC2, REL, OSM,
KIAA1210, CEACAM4, GLULP5, IL18RAP, RP1-229K20.8, PCP4, GPR83, RPS20P22, MCL1, AMZ2P2, MTCYBP11, CNKSR3, TPRKBP2, TREML5P, PRKCB, RP11-354B3.1, PI15, TNS4, PPP1R15B, ITGAX, GPR132, CSF3R, SAMSN1, IPCEF1, RP1-229K20.9,
ARG1, RP11-117N2.2, MYO1G, DENND3, ST8SIA1, AL672296.1, RP1-21O18.3, TMPRSS4, MTND5P24, REPS2, APOBEC3A, S1PR3, MMP19, TRAF3IP3, CLEC4E, KIF21B, RP11-225N10.3, MTND4P22, DCHS2, RPS16P5, ADGRE2, AK3P5, GPR160, SPMIP2, VNN3P,
FAXC, MCTP2, CCNJP2, FCAR, TREM1, FABP2, RPL35AP32, AC008984.7, LIPN, MGAM, FCRL1, CR1, C3orf70, ADGRG3, SLITRK5, NAIP, OCLN, CAMK4, SLC30A10, RNF149, LRRTM2, RP1-261D10.1, CLEC7A, PCP4L1, CD180,
TREML2, MTCO3P5, RP1-168P16.3, NPAS3, GCSAM, BSPRY, LILRA5, SEPTIN14, ALOX5, CLEC4D, TAFA2, IRF1, PXYLP1, ADGRB3, ABC7-481722F1.1, EIF4EP1, APOBR, GRIK3, UGT1A7, XKR4, ENTPD1, B4GALNT2, AC079753.4, PLSCR2, LILRA6,
RASGEF1B, PTPRC, GJC1, RPS20P15, KLHL6, ZNF415P1, MTND4LP12, SGSM1, KLF6, PIK3CG, GOLGA2P5, PCLO, PTPRVP, ARHGAP15, CLEC12A, SHANK2, SH3BP2, AJAP1, NAA11, MTND6P11, TRPM6, NEXMIF, NLRP3, ATP10B, DDHD1,
SLCO4C1, TATDN1P1, FLT3, LMTK1, MCOLN3, FLVCR1, BIN2, IKZF1, EML6, LCP2, IL10, HHLA2, ADAM32, VMP1, ERVFRD-1, HSD17B2, ACSBG1, MPIG6B, SLED1, SIRPB2, PSD4, RHOH, RGR, MST1L, WHRN,
MTND3P9, CFL1P1, SMIM35, CPN2, GPCPD1, TLR2, EPHA10, HNF4G, BEST1, OTULINL, NBEAL2, LRRK1, RP11-726G1.1, FOS, DNM1P51, KSR2, ZC3H11D, LPP, ATXN3, ZNF37BP, SPATA20P1, FNTA, C5orf58, FAM135B, PIGA,
NR1I2, MARK2P8, MMS22L, ADAM28, ARPIN, FRRS1L, RUNDC3B, ZNF812P, ELOVL7, ITK, HLA-DQA1, RP11-114M5.1, POC1B, ELAVL4, CHL1, RP11-646I6.3, AKNA, PTCHD1, TIGD1, ZNF445, U2AF1, RUNDC3A, TSC22D2, DOCK8, CTD-2311M21.2,
CYTIP, KDM6B, JAML, MXD1, RNF175, TRIM10, CTD-2165H16.3, GTF2IP20, ABO, ADGB, NRXN1, CCR6, HSH2D, SIRPB1, MTRFR, RP11-792A8.3, GPRC5A, SERPINA10, LHFPL5, NDST4, C5AR1, RGS18, RP11-629O1.3, PADI4, LMX1B,
HLA-L, ITGA2B, SMCHD1, RBMS1P1, WDR87, ARRB2, RP11-182I10.2, GSTO2, RP11-391L3.5, RP11-308D16.2, LAX1, TEX35, ACSM2A, FBXO24, DAPP1, TMPRSS15, CR2, KLF4, PPBP, SZT2, GCSAML, DSCAM, KLKP1, VNN1, FCRL3,
RP11-313J2.1, IRF4, LRIT2, GPR63, RPL7L1P3, C12orf76, TBXAS1, GLB1L3, RP11-274J7.3, MAP7, CLEC5A, SACK1F, RBM23, CD69, LUZP2, ABHD12B, HELB, EPHA6, SFT2D2, SLC5A7, GOLGA6L4, FAM86B3P, MAP3K8, GRHL1, CLLU1

Transcription factor: ZNF536 (zinc finger protein 536)
